# HDAC1

Organism: Homo sapiens
Source: miEAA, miRTarBase mature

microRNAs (10):
hsa-miR-520h, hsa-miR-615-3p, hsa-miR-671-5p, hsa-miR-874-3p, hsa-miR-92a-3p, hsa-miR-449b-5p, hsa-miR-24-3p, hsa-miR-34a-5p, hsa-miR-449a, hsa-miR-30a-5p
